Organism: Bos taurus
Source: Gene Ontology annotations
Aspect: biological process
Evidence codes: IEA electronic annotation

Genes annotated directly (1):
- FOXC1 (forkhead box C1): involved in, IEA

GO term: negative regulation of lymphangiogenesis
Any process that stops, prevents or reduces the frequency, rate or extent of lymphangiogenesis.
Identifier: GO:1901491
Synonyms: down regulation of lymph vessel formation; down regulation of lymphangiogenesis; down-regulation of lymph vessel formation; down-regulation of lymphangiogenesis; downregulation of lymph vessel formation; downregulation of lymphangiogenesis
Parent terms: is a negative regulation of developmental process; is a regulation of lymphangiogenesis
Regulates: negatively regulates lymphangiogenesis
